# AT5G66940 binding targets (part 1 of 2)

Organism: Arabidopsis thaliana
Source: Plant Cistrome DAP-seq (O'Malley et al. 2016)
Assay: DAP-seq on PCR-amplified, unmethylated leaf genomic DNA
Peaks: 16383
Target rule: peak summit from 1,000 bp upstream to 200 bp downstream of the gene start

Genes with a peak near their start (5641):
3xHMG-box1, 4CL1, 4CL8, A/N-InvB, AAC1, AAC2, AACT1, AAE17, AAE18, AAE2, AAP3, AAP7, AARE, AATP1, ABA4, ABCA1, ABCB11, ABCB12, ABCB13, ABCB15, ABCB18, ABCB27, ABCB28, ABCB6, ABCC13,
ABCC3, ABCC4, ABCC5, ABCD1, ABCG1, ABCG14, ABCG18, ABCG22, ABCG23, ABCG25, ABCG33, ABCG42, ABCI14, ABCI7, ABI1, ABI2, ABI3, ABIL2, ABO5, ACA2, ACBP1, ACBP2, ACBP3, ACDO1, ACHT5,
ACI1, ACO1, ACO2, ACR11, ACR4, ACR8, ACS, ACS11, ACS4, ACS7, ACT8, ACT9, ACYB-2, ADCL, ADF1, ADF10, ADF4, ADF5, ADNT1, ADR1-L2, ADS1, ADT2, AER, AFB4, AGAL2,
AGD6, AGD8, AGD9, AGF2, AGL103, AGL13, AGL14, AGL15, AGL18, AGL21, AGL24, AGL28, AGL56, AGL62, AGL71, AGL86, AGL95, AGO10, AGO3, AGO9, AGP1, AGP10, AGP31, AGP9, AHL18,
AHL22, AHP3, AHP4, AIG2L, AILP1, AIR3, AIRP2, AKINBETA1, AL7, ALB3, ALDH2B4, ALDH2B7, ALDH3H1, ALE1, ALIS1, ALL1, ALMT9, alpha-ADR, ALPHA-SNAP1, AMSH2, AMT1;2, AMY2, AMY3, ANL2, ANNAT2,
ANNAT4, ANX1, ANX2, AO, AOAT2, AOX2, AP2, AP3, AP4.3A, APC2, APC8, APG7, APK1A, APK2B, APK3, APL4, APO1, APO4, APR2, APRL6, APS2, APS3, APY1, AR401, ARA-2,
ARA4, ARAB-1, ARABIDILLO-2, ARAC5, ARAD1, ARCK1, AREB3, ARF10, ARF11, ARF16, ARF17, ARF19, ARF23, ARF3, ARF4, ARF9, ARFB1A, ARI1, ARI10, ARI15, ARI8, ARI9, ARIA, ARK3, ARL2,
ARO1, ARO4, ARP1, ARR15, ARR4, ARR7, ARR9, ARV1, AS1, ASA1, ASD2, ASE1, ASG4, ASG5, ASG8, ASHH4, ASP1, AT-HSFB2B, AT-P4H-1, AT1G01080, AT1G01305, AT1G01390, AT1G01830, AT1G01840, AT1G02020,
AT1G02040, AT1G02070, AT1G02074, AT1G02150, AT1G02260, AT1G02290, AT1G02300, AT1G02391, AT1G02470, AT1G02610, AT1G02620, AT1G02710, AT1G02740, AT1G02952, AT1G03040, AT1G03100, AT1G03103, AT1G03106, AT1G03280, AT1G03320, AT1G03365, AT1G03370, AT1G03440, AT1G03457, AT1G03540,
AT1G03560, AT1G03620, AT1G03720, AT1G03730, AT1G03743, AT1G03746, AT1G03820, AT1G03890, AT1G04290, AT1G04330, AT1G04430, AT1G04501, AT1G04684, AT1G04990, AT1G05060, AT1G05140, AT1G05310, AT1G05320, AT1G05520, AT1G05562, AT1G05640, AT1G05650, AT1G05670, AT1G05710, AT1G05730,
AT1G05740, AT1G05805, AT1G05894, AT1G05920, AT1G05950, AT1G06020, AT1G06050, AT1G06060, AT1G06137, AT1G06149, AT1G06210, AT1G06340, AT1G06360, AT1G06420, AT1G06440, AT1G06450, AT1G06475, AT1G06550, AT1G06560, AT1G06810, AT1G06840, AT1G06925, AT1G07120, AT1G07200, AT1G07210,
AT1G07220, AT1G07280, AT1G07300, AT1G07473, AT1G07476, AT1G07520, AT1G07580, AT1G07650, AT1G07680, AT1G07700, AT1G07710, AT1G07760, AT1G07850, AT1G08050, AT1G08165, AT1G08315, AT1G08670, AT1G08760, AT1G08890, AT1G08940, AT1G09040, AT1G09250, AT1G09300, AT1G09320, AT1G09400,
AT1G09410, AT1G09421, AT1G09460, AT1G09500, AT1G09550, AT1G09575, AT1G09580, AT1G09645, AT1G09665, AT1G09812, AT1G09880, AT1G09980, AT1G10120, AT1G10590, AT1G10610, AT1G10750, AT1G11030, AT1G11040, AT1G11050, AT1G11070, AT1G11120, AT1G11145, AT1G11160, AT1G11170, AT1G11185,
AT1G11210, AT1G11220, AT1G11370, AT1G11380, AT1G11550, AT1G11710, AT1G11730, AT1G11820, AT1G11925, AT1G11940, AT1G11960, AT1G11970, AT1G12000, AT1G12050, AT1G12380, AT1G12423, AT1G12590, AT1G12760, AT1G12805, AT1G12810, AT1G13000, AT1G13010, AT1G13040, AT1G13195, AT1G13200,
AT1G13230, AT1G13360, AT1G13380, AT1G13480, AT1G13485, AT1G13570, AT1G13605, AT1G13630, AT1G13635, AT1G13670, AT1G13920, AT1G13930, AT1G13940, AT1G14010, AT1G14020, AT1G14040, AT1G14180, AT1G14200, AT1G14205, AT1G14340, AT1G14390, AT1G14460, AT1G14470, AT1G14480, AT1G14518,
AT1G14600, AT1G14630, AT1G14686, AT1G14688, AT1G14710, AT1G14755, AT1G14770, AT1G14820, AT1G14910, AT1G15060, AT1G15090, AT1G15160, AT1G15240, AT1G15330, AT1G15350, AT1G15400, AT1G15420, AT1G15430, AT1G15450, AT1G15670, AT1G15730, AT1G15740, AT1G15757, AT1G15760, AT1G15772,
AT1G15970, AT1G16022, AT1G16210, AT1G16220, AT1G16310, AT1G16500, AT1G16515, AT1G16520, AT1G16570, AT1G16630, AT1G16635, AT1G16650, AT1G16670, AT1G16680, AT1G16820, AT1G16870, AT1G17340, AT1G17360, AT1G17490, AT1G17570, AT1G17665, AT1G17744, AT1G17960, AT1G18070, AT1G18090,
AT1G18210, AT1G18270, AT1G18280, AT1G18415, AT1G18430, AT1G18440, AT1G18460, AT1G18470, AT1G18720, AT1G18770, AT1G18773, AT1G18810, AT1G18871, AT1G19000, AT1G19010, AT1G19086, AT1G19115, AT1G19160, AT1G19170, AT1G19320, AT1G19370, AT1G19430, AT1G19600, AT1G19930, AT1G20120,
AT1G20135, AT1G20210, AT1G20410, AT1G20530, AT1G20550, AT1G20680, AT1G20690, AT1G20735, AT1G20800, AT1G20810, AT1G20910, AT1G20940, AT1G21090, AT1G21140, AT1G21327, AT1G21350, AT1G21500, AT1G21510, AT1G21520, AT1G21528, AT1G21530, AT1G21660, AT1G21740, AT1G21800, AT1G21835,
AT1G21975, AT1G22010, AT1G22060, AT1G22110, AT1G22170, AT1G22230, AT1G22330, AT1G22420, AT1G22440, AT1G22570, AT1G22600, AT1G22610, AT1G22700, AT1G22810, AT1G22830, AT1G22882, AT1G22890, AT1G23074, AT1G23130, AT1G23149, AT1G23150, AT1G23440, AT1G23450, AT1G23700, AT1G23910,
AT1G23940, AT1G24000, AT1G24090, AT1G24095, AT1G24130, AT1G24210, AT1G24320, AT1G24330, AT1G24388, AT1G24420, AT1G24570, AT1G24577, AT1G24600, AT1G24735, AT1G25230, AT1G25320, AT1G25370, AT1G25472, AT1G25500, AT1G25570, AT1G26235, AT1G26540, AT1G26550, AT1G26558, AT1G26590,
AT1G26680, AT1G26790, AT1G26930, AT1G27050, AT1G27135, AT1G27170, AT1G27190, AT1G27200, AT1G27240, AT1G27250, AT1G27290, AT1G27330, AT1G27385, AT1G27461, AT1G27595, AT1G27690, AT1G27752, AT1G27900, AT1G28000, AT1G28007, AT1G28040, AT1G28060, AT1G28080, AT1G28090, AT1G28100,
AT1G28190, AT1G28305, AT1G28395, AT1G28400, AT1G28500, AT1G28510, AT1G28570, AT1G28710, AT1G28740, AT1G28750, AT1G28760, AT1G28800, AT1G28810, AT1G29160, AT1G29240, AT1G29290, AT1G29320, AT1G29357, AT1G29370, AT1G29380, AT1G29560, AT1G29670, AT1G29730, AT1G29785, AT1G29790,
AT1G29810, AT1G29820, AT1G29850, AT1G29950, AT1G29951, AT1G29952, AT1G29965, AT1G29980, AT1G30016, AT1G30060, AT1G30080, AT1G30160, AT1G30280, AT1G30282, AT1G30600, AT1G30660, AT1G30710, AT1G31250, AT1G31310, AT1G31319, AT1G31440, AT1G31772, AT1G31940, AT1G32030, AT1G32090,
AT1G32460, AT1G32470, AT1G32670, AT1G32860, AT1G32928, AT1G33250, AT1G33340, AT1G33475, AT1G33480, AT1G33607, AT1G33680, AT1G33710, AT1G33760, AT1G34030, AT1G34320, AT1G34420, AT1G34560, AT1G34640, AT1G34750, AT1G35150, AT1G35190, AT1G35255, AT1G35350, AT1G35375, AT1G35537,
AT1G35625, AT1G35780, AT1G36070, AT1G36100, AT1G36350, AT1G36622, AT1G36920, AT1G36925, AT1G36942, AT1G36950, AT1G42700, AT1G42980, AT1G43171, AT1G43910, AT1G44020, AT1G44030, AT1G44120, AT1G44160, AT1G44542, AT1G44608, AT1G44674, AT1G44740, AT1G44830, AT1G45010, AT1G45170,
AT1G45180, AT1G45332, AT1G45403, AT1G47317, AT1G47370, AT1G47390, AT1G47395, AT1G47495, AT1G47497, AT1G47610, AT1G47670, AT1G47680, AT1G47765, AT1G47970, AT1G48070, AT1G48080, AT1G48180, AT1G48200, AT1G48210, AT1G48220, AT1G48390, AT1G48530, AT1G48540, AT1G48670, AT1G48745,
AT1G48750, AT1G48840, AT1G49050, AT1G49170, AT1G49200, AT1G49210, AT1G49230, AT1G49310, AT1G49470, AT1G49475, AT1G49520, AT1G49560, AT1G49580, AT1G49960, AT1G49990, AT1G50020, AT1G50100, AT1G50110, AT1G50180, AT1G50325, AT1G50380, AT1G50470, AT1G50570, AT1G50580, AT1G50650,
AT1G50820, AT1G50830, AT1G51110, AT1G51130, AT1G51200, AT1G51300, AT1G51340, AT1G51355, AT1G51405, AT1G51480, AT1G51520, AT1G51538, AT1G51570, AT1G51580, AT1G51645, AT1G51720, AT1G51730, AT1G51805, AT1G51890, AT1G51970, AT1G52315, AT1G52320, AT1G52342, AT1G52565, AT1G52820,
AT1G52930, AT1G53023, AT1G53030, AT1G53035, AT1G53039, AT1G53060, AT1G53070, AT1G53120, AT1G53200, AT1G53210, AT1G53285, AT1G53290, AT1G53400, AT1G53430, AT1G53625, AT1G53660, AT1G53705, AT1G53790, AT1G53800, AT1G53980, AT1G54020, AT1G54095, AT1G54240, AT1G54310, AT1G54460,
AT1G54980, AT1G55160, AT1G55200, AT1G55210, AT1G55265, AT1G55270, AT1G55360, AT1G55475, AT1G55525, AT1G55550, AT1G55590, AT1G55660, AT1G55690, AT1G55800, AT1G55840, AT1G55950, AT1G55960, AT1G56385, AT1G56400, AT1G56418, AT1G56553, AT1G56660, AT1G57540, AT1G57610, AT1G57630,
AT1G57700, AT1G57720, AT1G57830, AT1G58007, AT1G58060, AT1G58070, AT1G58090, AT1G58110, AT1G58242, AT1G58280, AT1G58400, AT1G58410, AT1G58590, AT1G58602, AT1G59453, AT1G59535, AT1G59550, AT1G59630, AT1G59690, AT1G59710, AT1G60010, AT1G60060, AT1G60230, AT1G60580, AT1G60640,
AT1G60680, AT1G60820, AT1G61090, AT1G61105, AT1G61165, AT1G61170, AT1G61180, AT1G61240, AT1G61350, AT1G61370, AT1G61550, AT1G61600, AT1G61730, AT1G61760, AT1G61840, AT1G61890, AT1G61920, AT1G61980, AT1G62030, AT1G62045, AT1G62060, AT1G62070, AT1G62085, AT1G62160, AT1G62170,
AT1G62181, AT1G62250, AT1G62270, AT1G62305, AT1G62310, AT1G62350, AT1G62500, AT1G62660, AT1G62790, AT1G62850, AT1G62880, AT1G63070, AT1G63105, AT1G63110, AT1G63290, AT1G63300, AT1G63410, AT1G63430, AT1G63470, AT1G63510, AT1G63520, AT1G63580, AT1G63660, AT1G63720, AT1G63730,
AT1G63740, AT1G63855, AT1G63950, AT1G63960, AT1G64050, AT1G64180, AT1G64195, AT1G64235, AT1G64290, AT1G64355, AT1G64610, AT1G64620, AT1G64700, AT1G64760, AT1G64850, AT1G64910, AT1G64920, AT1G65010, AT1G65032, AT1G65160, AT1G65342, AT1G65481, AT1G65483, AT1G65570, AT1G65690,
AT1G65720, AT1G65780, AT1G65810, AT1G65830, AT1G66020, AT1G66173, AT1G66235, AT1G66460, AT1G66500, AT1G66610, AT1G66720, AT1G66760, AT1G66900, AT1G67000, AT1G67120, AT1G67170, AT1G67190, AT1G67238, AT1G67310, AT1G67340, AT1G67360, AT1G67530, AT1G67623, AT1G67640, AT1G67720,
AT1G67790, AT1G67800, AT1G68070, AT1G68080, AT1G68140, AT1G68220, AT1G68238, AT1G68330, AT1G68400, AT1G68430, AT1G68780, AT1G68920, AT1G68970, AT1G68980, AT1G69170, AT1G69250, AT1G69252, AT1G69350, AT1G69360, AT1G69420, AT1G69485, AT1G69572, AT1G69580, AT1G69610, AT1G69660,
AT1G69680, AT1G69790, AT1G69825, AT1G69860, AT1G69910, AT1G69990, AT1G70040, AT1G70110, AT1G70120, AT1G70130, AT1G70150, AT1G70185, AT1G70250, AT1G70270, AT1G70380, AT1G70390, AT1G70400, AT1G70470, AT1G70480, AT1G70740, AT1G70780, AT1G70782, AT1G70944, AT1G70950, AT1G70970,
AT1G70985, AT1G70990, AT1G71110, AT1G71360, AT1G71420, AT1G71430, AT1G71680, AT1G71690, AT1G71695, AT1G71700, AT1G71828, AT1G71866, AT1G71870, AT1G72010, AT1G72110, AT1G72120, AT1G72140, AT1G72210, AT1G72416, AT1G72570, AT1G72580, AT1G72590, AT1G72720, AT1G72790, AT1G72890,
AT1G72920, AT1G72950, AT1G72960, AT1G73066, AT1G73120, AT1G73130, AT1G73380, AT1G73400, AT1G73440, AT1G73610, AT1G73620, AT1G73660, AT1G73760, AT1G73770, AT1G73850, AT1G73875, AT1G73900, AT1G74010, AT1G74050, AT1G74055, AT1G74120, AT1G74490, AT1G74510, AT1G74545, AT1G74630,
AT1G74680, AT1G74790, AT1G75060, AT1G75070, AT1G75230, AT1G75260, AT1G75295, AT1G75400, AT1G75717, AT1G75760, AT1G75800, AT1G75810, AT1G75890, AT1G76110, AT1G76120, AT1G76140, AT1G76190, AT1G76250, AT1G76290, AT1G76360, AT1G76405, AT1G76590, AT1G76620, AT1G76660, AT1G76700,
AT1G76800, AT1G76810, AT1G76820, AT1G76910, AT1G76994, AT1G77020, AT1G77040, AT1G77060, AT1G77145, AT1G77160, AT1G77290, AT1G77400, AT1G77460, AT1G77480, AT1G77500, AT1G77655, AT1G77670, AT1G77680, AT1G77750, AT1G77800, AT1G77810, AT1G77830, AT1G77840, AT1G77885, AT1G77890,
AT1G77910, AT1G77940, AT1G78110, AT1G78250, AT1G78265, AT1G78530, AT1G78730, AT1G78820, AT1G78865, AT1G78880, AT1G78882, AT1G78890, AT1G78940, AT1G79020, AT1G79030, AT1G79170, AT1G79420, AT1G79480, AT1G79520, AT1G79620, AT1G79640, AT1G79780, AT1G79980, AT1G79990, AT1G80120,
AT1G80133, AT1G80220, AT1G80245, AT1G80325, AT1G80360, AT1G80450, AT1G80510, AT1G80520, AT1G80530, AT1G80620, AT1G80630, AT1G80640, AT1G80690, AT1G80700, AT1G80810, AT1G80831, AT1G80870, AT1G80880, AT1G80930, AT1G80940, AT2G01010, AT2G01023, AT2G01210, AT2G01220, AT2G01275,
AT2G01370, AT2G01410, AT2G01422, AT2G01460, AT2G01580, AT2G01680, AT2G01820, AT2G01913, AT2G01970, AT2G01990, AT2G02026, AT2G02030, AT2G02400, AT2G02515, AT2G02880, AT2G02890, AT2G02900, AT2G03180, AT2G03250, AT2G03260, AT2G03270, AT2G03410, AT2G03420, AT2G03470, AT2G03500,
AT2G03580, AT2G03610, AT2G03630, AT2G03740, AT2G03780, AT2G03810, AT2G03932, AT2G03933, AT2G03955, AT2G04037, AT2G04045, AT2G04050, AT2G04070, AT2G04090, AT2G04305, AT2G04675, AT2G04750, AT2G04865, AT2G05050, AT2G05294, AT2G05330, AT2G05420, AT2G05500, AT2G05510, AT2G05580,
AT2G05645, AT2G05760, AT2G05810, AT2G05910, AT2G05920, AT2G06562, AT2G07170, AT2G07190, AT2G08986, AT2G10537, AT2G10965, AT2G10975, AT2G11620, AT2G11910, AT2G12405, AT2G12461, AT2G13295, AT2G13450, AT2G13463, AT2G13630, AT2G13720, AT2G13900, AT2G14070, AT2G14160, AT2G14270,
AT2G14290, AT2G14692, AT2G14810, AT2G14830, AT2G14880, AT2G15170, AT2G15270, AT2G15320, AT2G15325, AT2G15440, AT2G15590, AT2G15730, AT2G15760, AT2G15830, AT2G16018, AT2G16019, AT2G16020, AT2G16200, AT2G16210, AT2G16230, AT2G16240, AT2G16245, AT2G16360, AT2G16510, AT2G16595,
AT2G16630, AT2G16750, AT2G16880, AT2G16881, AT2G16955, AT2G16980, AT2G16990, AT2G17036, AT2G17110, AT2G17140, AT2G17300, AT2G17305, AT2G17320, AT2G17525, AT2G17540, AT2G17650, AT2G17723, AT2G17760, AT2G17810, AT2G17860, AT2G17880, AT2G17920, AT2G17990, AT2G18150, AT2G18162,
AT2G18180, AT2G18240, AT2G18400, AT2G18570, AT2G18590, AT2G18630, AT2G18670, AT2G18750, AT2G18770, AT2G18780, AT2G18876, AT2G18890, AT2G18910, AT2G18920, AT2G18930, AT2G19010, AT2G19080, AT2G19210, AT2G19350, AT2G19360, AT2G19420, AT2G19440, AT2G19540, AT2G19572, AT2G19582,
AT2G19700, AT2G19710, AT2G19790, AT2G19796, AT2G19850, AT2G20060, AT2G20100, AT2G20320, AT2G20463, AT2G20515, AT2G20595, AT2G20597, AT2G20625, AT2G20721, AT2G20722, AT2G20723, AT2G20725, AT2G20835, AT2G20940, AT2G20950, AT2G21080, AT2G21188, AT2G21190, AT2G21210, AT2G21260,
AT2G21350, AT2G21550, AT2G21640, AT2G21670, AT2G21680, AT2G21720, AT2G21860, AT2G21920, AT2G22070, AT2G22080, AT2G22145, AT2G22160, AT2G22201, AT2G22345, AT2G22420, AT2G22460, AT2G22482, AT2G22520, AT2G22660, AT2G22730, AT2G22750, AT2G22760, AT2G22900, AT2G22941, AT2G23070,
AT2G23160, AT2G23321, AT2G23360, AT2G23440, AT2G23450, AT2G23520, AT2G23672, AT2G23680, AT2G23700, AT2G23780, AT2G23790, AT2G23820, AT2G23940, AT2G23945, AT2G24030, AT2G24140, AT2G24230, AT2G24250, AT2G24440, AT2G24513, AT2G24545, AT2G24700, AT2G24755, AT2G24880, AT2G25070,
AT2G25220, AT2G25320, AT2G25460, AT2G25565, AT2G25590, AT2G25650, AT2G25690, AT2G25697, AT2G25737, AT2G25790, AT2G25800, AT2G25950, AT2G25970, AT2G26030, AT2G26160, AT2G26230, AT2G26267, AT2G26270, AT2G26380, AT2G26390, AT2G26440, AT2G26511, AT2G26600, AT2G26692, AT2G26882,
AT2G27090, AT2G27130, AT2G27140, AT2G27228, AT2G27280, AT2G27310, AT2G27360, AT2G27402, AT2G27500, AT2G27505, AT2G27520, AT2G27560, AT2G27570, AT2G27650, AT2G27680, AT2G27700, AT2G27710, AT2G27730, AT2G27740, AT2G28085, AT2G28105, AT2G28140, AT2G28150, AT2G28270, AT2G28310,
AT2G28315, AT2G28320, AT2G28410, AT2G28430, AT2G28440, AT2G28480, AT2G28660, AT2G28710, AT2G28810, AT2G28870, AT2G29770, AT2G29810, AT2G29860, AT2G29995, AT2G30050, AT2G30090, AT2G30115, AT2G30160, AT2G30180, AT2G30220, AT2G30350, AT2G30362, AT2G30380, AT2G30450, AT2G30460,
AT2G30540, AT2G30620, AT2G30650, AT2G30700, AT2G30710, AT2G30890, AT2G30940, AT2G30960, AT2G30984, AT2G31005, AT2G31010, AT2G31050, AT2G31110, AT2G31141, AT2G31210, AT2G31335, AT2G31345, AT2G31390, AT2G31480, AT2G31490, AT2G31590, AT2G31710, AT2G31820, AT2G31920, AT2G31930,
AT2G31940, AT2G32000, AT2G32050, AT2G32090, AT2G32110, AT2G32150, AT2G32190, AT2G32210, AT2G32240, AT2G32275, AT2G32280, AT2G32295, AT2G32310, AT2G32315, AT2G32487, AT2G32650, AT2G32730, AT2G32785, AT2G32850, AT2G32885, AT2G33170, AT2G33320, AT2G33400, AT2G33490, AT2G33509,
AT2G33520, AT2G33620, AT2G33840, AT2G34040, AT2G34080, AT2G34123, AT2G34140, AT2G34150, AT2G34186, AT2G34190, AT2G34200, AT2G34240, AT2G34290, AT2G34310, AT2G34340, AT2G34400, AT2G34540, AT2G34585, AT2G34670, AT2G34730, AT2G34810, AT2G34950, AT2G35120, AT2G35155, AT2G35170,
AT2G35250, AT2G35260, AT2G35280, AT2G35330, AT2G35360, AT2G35540, AT2G35580, AT2G35585, AT2G35637, AT2G35730, AT2G35733, AT2G35736, AT2G35820, AT2G35880, AT2G36140, AT2G36150, AT2G36160, AT2G36340, AT2G36355, AT2G36410, AT2G36500, AT2G36520, AT2G36550, AT2G36570, AT2G36632,
AT2G36650, AT2G36695, AT2G36916, AT2G37030, AT2G37100, AT2G37110, AT2G37150, AT2G37160, AT2G37200, AT2G37220, AT2G37435, AT2G37520, AT2G37530, AT2G37600, AT2G37700, AT2G37780, AT2G37870, AT2G37910, AT2G37930, AT2G37975, AT2G38090, AT2G38150, AT2G38240, AT2G38250, AT2G38370,
AT2G38410, AT2G38420, AT2G38510, AT2G38600, AT2G38610, AT2G38660, AT2G38920, AT2G38970, AT2G38995, AT2G39240, AT2G39790, AT2G39795, AT2G39851, AT2G39860, AT2G39950, AT2G39975, AT2G39980, AT2G40081, AT2G40110, AT2G40116, AT2G40120, AT2G40233, AT2G40240, AT2G40260, AT2G40290,
AT2G40360, AT2G40390, AT2G40400, AT2G40435, AT2G40440, AT2G40480, AT2G40500, AT2G40520, AT2G40530, AT2G40650, AT2G40710, AT2G40711, AT2G40720, AT2G40815, AT2G40820, AT2G40910, AT2G41020, AT2G41060, AT2G41250, AT2G41330, AT2G41451, AT2G41550, AT2G41800, AT2G41835, AT2G41905,
AT2G41980, AT2G42040, AT2G42080, AT2G42100, AT2G42140, AT2G42290, AT2G42300, AT2G42360, AT2G42560, AT2G42690, AT2G42700, AT2G42730, AT2G42970, AT2G42975, AT2G43090, AT2G43110, AT2G43120, AT2G43160, AT2G43230, AT2G43340, AT2G43440, AT2G43445, AT2G43795, AT2G43945, AT2G43990,
AT2G44000, AT2G44120, AT2G44130, AT2G44198, AT2G44210, AT2G44280, AT2G44360, AT2G44430, AT2G44670, AT2G44760, AT2G44930, AT2G45126, AT2G45161, AT2G45300, AT2G45340, AT2G45460, AT2G45540, AT2G45590, AT2G45670, AT2G45750, AT2G46100, AT2G46200, AT2G46375, AT2G46380, AT2G46420,
AT2G46455, AT2G46460, AT2G46550, AT2G46572, AT2G46630, AT2G46787, AT2G46890, AT2G46900, AT2G47120, AT2G47250, AT2G47390, AT2G47670, AT2G47790, AT2G47960, AT2G48020, AT2G48030, AT2G48075, AT2G48080, AT2G48090, AT2G48100, AT3G01060, AT3G01175, AT3G01310, AT3G01325, AT3G01380,
AT3G01430, AT3G01435, AT3G01450, AT3G01490, AT3G01660, AT3G01690, AT3G01710, AT3G01720, AT3G01730, AT3G01750, AT3G01960, AT3G02070, AT3G02220, AT3G02290, AT3G02360, AT3G02400, AT3G02490, AT3G02500, AT3G02620, AT3G02740, AT3G02770, AT3G02880, AT3G02910, AT3G03270, AT3G03350,
AT3G03510, AT3G03550, AT3G03570, AT3G03700, AT3G03726, AT3G03770, AT3G03773, AT3G03790, AT3G03880, AT3G03890, AT3G03930, AT3G04000, AT3G04040, AT3G04050, AT3G04350, AT3G04545, AT3G04550, AT3G04590, AT3G04600, AT3G04700, AT3G04732, AT3G04960, AT3G05050, AT3G05220, AT3G05250,
AT3G05327, AT3G05540, AT3G05545, AT3G05570, AT3G05640, AT3G05725, AT3G05910, AT3G05936, AT3G05937, AT3G05940, AT3G05975, AT3G06090, AT3G06142, AT3G06150, AT3G06160, AT3G06330, AT3G06340, AT3G06390, AT3G06435, AT3G06455, AT3G06590, AT3G06760, AT3G06770, AT3G06778, AT3G06890,
AT3G07090, AT3G07110, AT3G07290, AT3G07320, AT3G07450, AT3G07500, AT3G07510, AT3G07540, AT3G07568, AT3G07620, AT3G07710, AT3G07720, AT3G07760, AT3G07790, AT3G07870, AT3G07930, AT3G08030, AT3G08570, AT3G08610, AT3G08620, AT3G08650, AT3G08660, AT3G08762, AT3G09010, AT3G09040,
AT3G09050, AT3G09140, AT3G09160, AT3G09360, AT3G09505, AT3G09800, AT3G09970, AT3G10120, AT3G10130, AT3G10180, AT3G10190, AT3G10330, AT3G10415, AT3G10580, AT3G10585, AT3G10610, AT3G10760, AT3G10880, AT3G10930, AT3G11210, AT3G11230, AT3G11402, AT3G11490, AT3G11600, AT3G11740,
AT3G11760, AT3G11773, AT3G11860, AT3G11880, AT3G11930, AT3G12180, AT3G12210, AT3G12430, AT3G12470, AT3G12730, AT3G12760, AT3G12840, AT3G12870, AT3G12880, AT3G12900, AT3G12915, AT3G12950, AT3G12965, AT3G13000, AT3G13180, AT3G13277, AT3G13310, AT3G13480, AT3G13560, AT3G13594,
AT3G13630, AT3G13650, AT3G13660, AT3G13662, AT3G13680, AT3G13690, AT3G13740, AT3G13770, AT3G13820, AT3G13898, AT3G13930, AT3G13980, AT3G13990, AT3G14160, AT3G14170, AT3G14260, AT3G14360, AT3G14410, AT3G14430, AT3G14431, AT3G14560, AT3G14730, AT3G14780, AT3G14840, AT3G14880,
AT3G15260, AT3G15300, AT3G15380, AT3G15395, AT3G15420, AT3G15430, AT3G15480, AT3G15490, AT3G15690, AT3G15740, AT3G15750, AT3G15800, AT3G15870, AT3G15970, AT3G15980, AT3G16010, AT3G16060, AT3G16070, AT3G16180, AT3G16220, AT3G16230, AT3G16280, AT3G16330, AT3G16350, AT3G16530,
AT3G16560, AT3G16660, AT3G16800, AT3G16820, AT3G16880, AT3G16940, AT3G16960, AT3G16970, AT3G17080, AT3G17120, AT3G17155, AT3G17190, AT3G17261, AT3G17270, AT3G17350, AT3G17370, AT3G17380, AT3G17400, AT3G17410, AT3G17490, AT3G17500, AT3G17550, AT3G17560, AT3G17580, AT3G17800,
AT3G17920, AT3G17940, AT3G17950, AT3G18020, AT3G18180, AT3G18420, AT3G18450, AT3G18470, AT3G18500, AT3G18640, AT3G18670, AT3G18680, AT3G18773, AT3G18900, AT3G19010, AT3G19030, AT3G19035, AT3G19055, AT3G19070, AT3G19100, AT3G19330, AT3G19370, AT3G19460, AT3G19540, AT3G19790,
AT3G19800, AT3G20200, AT3G20230, AT3G20260, AT3G20270, AT3G20380, AT3G20395, AT3G20490, AT3G20557, AT3G20730, AT3G20898, AT3G20920, AT3G20930, AT3G20966, AT3G21080, AT3G21140, AT3G21300, AT3G21310, AT3G21338, AT3G21360, AT3G21390, AT3G21410, AT3G21470, AT3G21600, AT3G21610,
AT3G21710, AT3G21910, AT3G22020, AT3G22022, AT3G22070, AT3G22072, AT3G22100, AT3G22142, AT3G22270, AT3G22275, AT3G22436, AT3G22510, AT3G22520, AT3G22580, AT3G22600, AT3G22620, AT3G22670, AT3G22720, AT3G22723, AT3G22850, AT3G22940, AT3G22968, AT3G22970, AT3G23170, AT3G23172,
AT3G23180, AT3G23190, AT3G23200, AT3G23255, AT3G23300, AT3G23310, AT3G23390, AT3G23420, AT3G23680, AT3G23685, AT3G23955, AT3G23960, AT3G24110, AT3G24250, AT3G24420, AT3G24510, AT3G24518, AT3G24535, AT3G24700, AT3G25030, AT3G25120, AT3G25130, AT3G25190, AT3G25200, AT3G25233,
AT3G25240, AT3G25545, AT3G25580, AT3G25590, AT3G25597, AT3G25610, AT3G25660, AT3G25700, AT3G25727, AT3G25790, AT3G25795, AT3G26430, AT3G26450, AT3G26490, AT3G26511, AT3G26560, AT3G26561, AT3G26590, AT3G26616, AT3G26750, AT3G26760, AT3G26934, AT3G27025, AT3G27027, AT3G27040,
AT3G27050, AT3G27150, AT3G27230, AT3G27325, AT3G27330, AT3G27340, AT3G27390, AT3G27400, AT3G27416, AT3G27420, AT3G27590, AT3G27809, AT3G27835, AT3G27884, AT3G28155, AT3G28243, AT3G28250, AT3G28310, AT3G28330, AT3G28540, AT3G28580, AT3G28600, AT3G28610, AT3G28620, AT3G28700,
AT3G28820, AT3G28870, AT3G28925, AT3G28958, AT3G28960, AT3G29036, AT3G29050, AT3G29075, AT3G29130, AT3G29255, AT3G29633, AT3G29797, AT3G29830, AT3G30220, AT3G30230, AT3G30235, AT3G30280, AT3G30345, AT3G30391, AT3G32036, AT3G32040, AT3G32160, AT3G32180, AT3G33528, AT3G33530,
AT3G41761, AT3G41979, AT3G42130, AT3G42728, AT3G42830, AT3G42940, AT3G43150, AT3G43220, AT3G43402, AT3G43430, AT3G43431, AT3G43490, AT3G43610, AT3G43833, AT3G43900, AT3G44160, AT3G44171, AT3G44220, AT3G44800, AT3G44830, AT3G44955, AT3G44960, AT3G44970, AT3G45160, AT3G45210,
AT3G45230, AT3G45248, AT3G45252, AT3G45275, AT3G45285, AT3G45390, AT3G45400, AT3G45430, AT3G45460, AT3G45555, AT3G45630, AT3G45810, AT3G45851, AT3G46240, AT3G46300, AT3G46680, AT3G46690, AT3G46700, AT3G46720, AT3G46850, AT3G46875, AT3G46880, AT3G46990, AT3G47050, AT3G47070,
AT3G47120, AT3G47130, AT3G47150, AT3G47160, AT3G47210, AT3G47342, AT3G47400, AT3G47560, AT3G47570, AT3G47800, AT3G47910, AT3G47980, AT3G48060, AT3G48131, AT3G48180, AT3G48208, AT3G48275, AT3G48420, AT3G48440, AT3G48480, AT3G48550, AT3G48675, AT3G48980, AT3G49060, AT3G49115,
AT3G49140, AT3G49142, AT3G49150, AT3G49210, AT3G49350, AT3G49450, AT3G49510, AT3G49540, AT3G49650, AT3G49725, AT3G49790, AT3G49796, AT3G49820, AT3G49930, AT3G49950, AT3G49960, AT3G50020, AT3G50040, AT3G50050, AT3G50120, AT3G50350, AT3G50380, AT3G50390, AT3G50505, AT3G50550,
AT3G50650, AT3G50665, AT3G50695, AT3G50710, AT3G50780, AT3G50800, AT3G50808, AT3G50810, AT3G51070, AT3G51075, AT3G51290, AT3G51620, AT3G51632, AT3G51710, AT3G51720, AT3G51750, AT3G51870, AT3G52260, AT3G52330, AT3G52360, AT3G52480, AT3G52520, AT3G52580, AT3G52610, AT3G52630,
AT3G52740, AT3G52748, AT3G52870, AT3G52900, AT3G52920, AT3G52990, AT3G53190, AT3G53380, AT3G53390, AT3G53560, AT3G53580, AT3G53590, AT3G53690, AT3G53820, AT3G53930, AT3G53950, AT3G54080, AT3G54120, AT3G54150, AT3G54160, AT3G54270, AT3G54290, AT3G54390, AT3G54400, AT3G54410,
AT3G54500, AT3G54510, AT3G54550, AT3G54570, AT3G54625, AT3G54630, AT3G54680, AT3G54760, AT3G54780, AT3G54802, AT3G54830, AT3G55050, AT3G55080, AT3G55240, AT3G55420, AT3G55720, AT3G55960, AT3G56130, AT3G56230, AT3G56370, AT3G56408, AT3G56430, AT3G56480, AT3G56510, AT3G56520,
AT3G56580, AT3G56760, AT3G56810, AT3G56930, AT3G57072, AT3G57120, AT3G57157, AT3G57160, AT3G57200, AT3G57210, AT3G57220, AT3G57250, AT3G57400, AT3G57450, AT3G57460, AT3G57590, AT3G57600, AT3G57640, AT3G57710, AT3G57720, AT3G57830, AT3G57880, AT3G57930, AT3G57940, AT3G57950,
AT3G57965, AT3G58000, AT3G58200, AT3G58210, AT3G58220, AT3G58420, AT3G58450, AT3G58640, AT3G58720, AT3G58730, AT3G58760, AT3G58770, AT3G58800, AT3G58877, AT3G58880, AT3G58890, AT3G59020, AT3G59040, AT3G59070, AT3G59150, AT3G59210, AT3G59230, AT3G59240, AT3G59340, AT3G59350,
AT3G59440, AT3G59450, AT3G59460, AT3G59540, AT3G59570, AT3G59580, AT3G59590, AT3G59610, AT3G59620, AT3G59660, AT3G59670, AT3G59680, AT3G59730, AT3G59740, AT3G59750, AT3G59765, AT3G59926, AT3G59950, AT3G60070, AT3G60075, AT3G60080, AT3G60320, AT3G60450, AT3G60520, AT3G60680,
AT3G60690, AT3G61198, AT3G61310, AT3G61390, AT3G61490, AT3G61610, AT3G61670, AT3G61723, AT3G61790, AT3G61820, AT3G61825, AT3G61920, AT3G61950, AT3G61980, AT3G62010, AT3G62040, AT3G62050, AT3G62080, AT3G62140, AT3G62270, AT3G62380, AT3G62422, AT3G62530, AT3G62580, AT3G62620,
AT3G62820, AT3G62870, AT3G62930, AT3G62970, AT3G63020, AT3G63050, AT3G63070, AT3G63240, AT3G66652, AT4G00130, AT4G00160, AT4G00270, AT4G00305, AT4G00525, AT4G00880, AT4G00890, AT4G00893, AT4G00895, AT4G00910, AT4G00940, AT4G00955, AT4G01130, AT4G01455, AT4G01460, AT4G01593,
AT4G01671, AT4G01960, AT4G02100, AT4G02110, AT4G02160, AT4G02200, AT4G02210, AT4G02220, AT4G02410, AT4G02425, AT4G02480, AT4G02540, AT4G02610, AT4G02620, AT4G02630, AT4G02660, AT4G02800, AT4G02860, AT4G03010, AT4G03115, AT4G03120, AT4G03140, AT4G03230, AT4G03285, AT4G03635,
AT4G03827, AT4G04200, AT4G04315, AT4G04630, AT4G04650, AT4G04670, AT4G04953, AT4G04960, AT4G04972, AT4G04980, AT4G05060, AT4G05170, AT4G05220, AT4G05260, AT4G05497, AT4G05632, AT4G06490, AT4G06536, AT4G07524, AT4G07786, AT4G08039, AT4G08170, AT4G08176, AT4G08460, AT4G08868,
AT4G08990, AT4G09040, AT4G09070, AT4G09130, AT4G09160, AT4G09360, AT4G09462, AT4G09500, AT4G09640, AT4G09647, AT4G09660, AT4G09690, AT4G09880, AT4G09930, AT4G09950, AT4G09965, AT4G09970, AT4G10130, AT4G10140, AT4G10260, AT4G10265, AT4G10390, AT4G10490, AT4G10550, AT4G10613,
AT4G10630, AT4G10650, AT4G10740, AT4G10750, AT4G10925, AT4G11120, AT4G11211, AT4G11270, AT4G11300, AT4G11440, AT4G11450, AT4G11550, AT4G11560, AT4G11570, AT4G11680, AT4G11690, AT4G11800, AT4G11910, AT4G12100, AT4G12334, AT4G12450, AT4G12790, AT4G12820, AT4G12825, AT4G12830,
AT4G12950, AT4G13261, AT4G13266, AT4G13450, AT4G13505, AT4G13580, AT4G13590, AT4G13600, AT4G13630, AT4G13650, AT4G13720, AT4G13730, AT4G13780, AT4G13990, AT4G14020, AT4G14090, AT4G14096, AT4G14120, AT4G14165, AT4G14190, AT4G14226, AT4G14250, AT4G14342, AT4G14350, AT4G14370,
AT4G14380, AT4G14403, AT4G14450, AT4G14480, AT4G14490, AT4G14500, AT4G14548, AT4G14615, AT4G14746, AT4G14820, AT4G14930, AT4G14990, AT4G15061, AT4G15140, AT4G15160, AT4G15165, AT4G15242, AT4G15430, AT4G15460, AT4G15640, AT4G15650, AT4G15660, AT4G15670, AT4G15680, AT4G15690

Family: C2C2dof
Product: Dof-type zinc finger DNA-binding family protein
GEO sample: GSM1925176
